Organism: Mus musculus
Source: Enrichr library MGI Mammalian Phenotype 2017
Set type: genes associated with a phenotype

Genes (53):
- Aars1 (alanyl-tRNA synthetase 1)
- Abcd2 (ATP-binding cassette, sub-family D member 2)
- Aff1 (AF4/FMR2 family, member 1)
- Afg3l2 (AFG3-like AAA ATPase 2)
- Aga (aspartylglucosaminidase)
- Agtpbp1 (ATP/GTP binding protein 1)
- Aifm1 (apoptosis-inducing factor, mitochondrion-associated 1)
- Ank1 (ankyrin 1, erythroid)
- Ank3 (ankyrin 3, epithelial)
- Arcn1 (archain 1)
- Arsa (arylsulfatase A)
- Atm (ataxia telangiectasia mutated)
- Atxn3 (ataxin 3)
- Cacna1a (calcium channel, voltage-dependent, P/Q type, alpha 1A subunit)
- Cacna2d2 (calcium channel, voltage-dependent, alpha 2/delta subunit 2)
- Chp1 (calcineurin-like EF hand protein 1)
- Clcn7 (chloride channel, voltage-sensitive 7)
- Edaradd (EDAR associated via death domain)
- Eef1a2 (eukaryotic translation elongation factor 1 alpha 2)
- Epm2a (epilepsy, progressive myoclonic epilepsy, type 2 gene alpha)
- Gjc2 (gap junction protein, gamma 2)
- Glb1 (galactosidase, beta 1)
- Gnptab (N-acetylglucosamine-1-phosphate transferase, alpha and beta subunits)
- Grid2 (glutamate receptor, ionotropic, delta 2)
- Herc1 (HECT and RLD domain containing E3 ubiquitin protein ligase family member 1)
- Hexb (hexosaminidase B)
- Hgs (HGF-regulated tyrosine kinase substrate)
- Hsd17b4 (hydroxysteroid (17-beta) dehydrogenase 4)
- Idua (iduronidase, alpha-L)
- Inpp4a (inositol polyphosphate-4-phosphatase, type I)
- Ireb2 (iron responsive element binding protein 2)
- Kl (klotho)
- Map1a (microtubule-associated protein 1 A)
- Psap (prosaposin)
- Naglu (alpha-N-acetylglucosaminidase (Sanfilippo disease IIIB))
- Ndufs4 (NADH:ubiquinone oxidoreductase core subunit S4)
- Npc1 (NPC intracellular cholesterol transporter 1)
- Npc2 (NPC intracellular cholesterol transporter 2)
- Ppt1 (palmitoyl-protein thioesterase 1)
- Qki (quaking, KH domain containing RNA binding)
- Reln (reelin)
- Rora (RAR-related orphan receptor alpha)
- Sacs (sacsin)
- Scn8a (sodium channel, voltage-gated, type VIII, alpha)
- Sil1 (SIL1 nucleotide exchange factor)
- Slc9a1 (solute carrier family 9 (sodium/hydrogen exchanger), member 1)
- Smpd1 (sphingomyelin phosphodiesterase 1, acid lysosomal)
- Sptbn2 (spectrin beta, non-erythrocytic 2)
- Tpp1 (tripeptidyl peptidase I)
- Ube4b (ubiquitination factor E4B)
- Usp14 (ubiquitin specific peptidase 14)
- Vim (vimentin)
- Zfyve26 (zinc finger, FYVE domain containing 26)

Gene set: MP:0000876 Purkinje cell degeneration
